Gene list: GOBP_NEGATIVE_REGULATION_OF_CELL_PROLIFERATION_INVOLVED_IN_KIDNEY_DEVELOPMENT
Species: Mus musculus
Database: MSigDB 2026.2.Mm, GO biological process
Description: negative regulation of cell proliferation involved in kidney development
Exact source: GO:1901723

Members (5):
Bmp4 Bmp7 Flcn Ifng Wt1
